Curated Gene Ontology annotations of one organism
Evidence codes: EXP inferred from experiment; IDA direct assay; IPI physical interaction; ISS sequence or structural similarity; NAS non-traceable author statement

negative regulation of synaptic transmission, cholinergic (biological process, GO:0032223)
- P58154 (Acetylcholine-binding protein): involved in, IDA PMID:11357121
- Acetylcholine binding protein complex: involved in, IDA PMID:11357121

Golgi apparatus (cellular component, GO:0005794)
- RAB1A (Ras-related protein Rab-1A): located in, ISS

endoplasmic reticulum (cellular component, GO:0005783)
- RAB1A: located in, ISS

extracellular region (cellular component, GO:0005576)
- Q9GU69 (Epidermal growth factor): located in, NAS PMID:10964941

perikaryon (cellular component, GO:0043204)
- Q3YLA4 (Neuronal calcium sensor 1): located in, EXP PMID:18039973

protein-containing complex (cellular component, GO:0032991)
- P58154: part of, IPI PMID:11357122

synaptic cleft (cellular component, GO:0043083)
- P58154: located in, EXP PMID:11357121; located in, IDA PMID:11357121
- Acetylcholine binding protein complex: located in, IDA PMID:11357121

GTPase activity (molecular function, GO:0003924)
- RAB18A (Ras-related protein Rab-18): enables, ISS

acetylcholine binding (molecular function, GO:0042166)
- Acetylcholine binding protein complex: enables, IPI PMID:11357121

Organism: Lymnaea stagnalis
